chromosome 1q41-q42 deletion syndrome
Homo sapiens, Rat Genome Database disease ontology annotations

A chromosomal deletion syndrome that has material basis in deletion of the chromosome 1q41-q42 region.

Identifier: DOID:0060412
Synonyms: 1q41-q42 microdeletion syndrome; 1q41q42 microdeletion syndrome
Parent terms: is a autosomal genetic disease; is a chromosomal deletion syndrome; is a holoprosencephaly
Child terms with annotated genes: Holoprosencephaly 10 (2)
Evidence codes: ISS sequence or structural similarity

Genes annotated directly (1):
- TP53BP2 (tumor protein p53 binding protein 2): ISS from MouseDO

Further genes annotated to more specific terms (2):
- DISP1 (dispatched RND transporter family member 1)
- GLI2 (GLI family zinc finger 2)
